# PMC10669226__F4

Organism: Homo sapiens
Source: Harmonizome dataset PFOCR Pathway Figure Associations 2024
Set type: pathway
Association: protein-pathway associations extracted from figures in published literature
Measurement: association by literature curation

Production of Nitric Oxide and Reactive Oxygen Species in Macrophages signaling pathways is predicted to be upregulated in EVPs from aged animals (Pathway Figure Optical Character Recognition, )

Genes (7):
- IFNG (interferon gamma)
- MAPK4 (mitogen-activated protein kinase 4)
- MARK1 (microtubule affinity regulating kinase 1)
- NCF2 (neutrophil cytosolic factor 2)
- SIRPA (signal regulatory protein alpha)
- STAT1 (signal transducer and activator of transcription 1)
- TNF (tumor necrosis factor)

Study: PMC10669226
Link: https://pfocr.wikipathways.org/figures/PMC10669226__F4.html
